Gene set: TG(14:1(9Z)/22:5(4Z,7Z,10Z,13Z,16Z)/20:2n6)
Species: Homo sapiens
Database: Harmonizome dataset HMDB Metabolites of Enzymes
Link: http://www.hmdb.ca/metabolites/HMDB48240
Set type: metabolite
Association: protein-metabolite associations by manual literature curation
Measurement: association by literature curation

Genes (34):
APOA1, APOA4, APOA5, APOB, APOC3, APOE, CD36, CEL, CES1, CETP, CPT1A, CPT1B, CPT2, DGAT1, DGAT2, LIPA, LIPC, LIPE, LIPF, LIPG, LPL, MGLL, MOGAT1, MOGAT2, MOGAT3,
MTTP, P4HB, PLB1, PNLIP, PNLIPRP1, PNLIPRP2, PNPLA3, PNPLA4, SLC27A1
